# CTCF TESTIS MM9

Organism: Mus musculus (genes given as human orthologs)
Source: ChEA3, ENCODE ChIP-seq library
Content: genes bound by the factor in one ENCODE ChIP-seq experiment

Putative targets (1741):
AAAS, AAGAB, AARS1, AARS2, AATF, ABCA3, ABHD10, ABHD14A, ABHD15, ABLIM2, ABLIM3, ACAD10, ACADM, ACAP3, ACIN1, ACOT2, ACOT7, ACOX1, ACSL5, ACTL6A, ACTR1A, ACTR5, ACTR6, ACVR1C, ACVR2A,
ACYP1, ADAM17, ADAM22, ADAM3A, ADAMTS2, ADCK1, ADCK5, ADCY7, ADGRA3, ADORA2A, ADORA2B, ADPGK, ADPRS, AFAP1L2, AFG3L2, AFTPH, AGBL5, AGFG1, AGL, AGPAT5, AIP, AIRE, AKAP13, AKIRIN1, ALDH16A1,
ALDH1B1, ALDH7A1, ALG11, ALKBH1, ALKBH2, ALPL, ALS2, ALS2CL, AMDHD1, AMHR2, AMIGO3, ANKLE2, ANKRA2, ANKRD10, ANKRD11, ANKRD12, ANKRD28, ANKRD46, ANKRD54, ANKZF1, ANO10, ANP32A, AOX1, AP2M1, AP4E1,
APC, API5, APIP, APLF, APLP2, APP, APPL2, APTX, AQP6, AQR, ARFGAP2, ARFIP2, ARHGAP28, ARHGAP35, ARHGAP39, ARHGAP42, ARHGAP44, ARHGEF18, ARID3C, ARID4A, ARIH1, ARL13B, ARL16, ARL2, ARL8B,
ARMC5, ARNT, ARPC1A, ARPC3, ARPC5L, ARRB2, ARRDC3, ASAP3, ASB1, ASB3, ASB6, ASCC1, ASCC2, ASF1A, ASNSD1, ASRGL1, ASS1, ASXL2, ASZ1, ATAD2B, ATAD5, ATF7IP2, ATG10, ATG2B, ATG3,
ATL1, ATL2, ATMIN, ATOSA, ATP10D, ATP13A1, ATP23, ATP2A2, ATP5F1B, ATP5PO, ATP6V1G2, ATP6V1H, ATXN7L1, ATXN7L3B, AUH, AZIN2, B3GLCT, B3GNT4, B4GALNT1, B4GALT1, B4GALT3, B4GALT6, BAG4, BAHCC1, BARD1,
BARX2, BBS9, BCAS3, BCDIN3D, BCKDK, BCL2L1, BCL7A, BCL7C, BCLAF1, BCS1L, BECN1, BEND5, BHLHA9, BHLHE40, BICDL2, BIVM, BOD1L1, BOLA3, BOLL, BOP1, BPNT1, BRD7, BRIX1, BRK1, BRSK2,
BSDC1, BTC, BUB1, C1QBP, C1RL, C2CD5, CAB39, CAGE1, CALB2, CAMK1, CAPN13, CAPN5, CAPRIN1, CAT, CC2D1B, CCAR1, CCBE1, CCDC112, CCDC117, CCDC122, CCDC148, CCDC150, CCDC157, CCDC177, CCDC30,
CCDC43, CCDC6, CCDC66, CCDC81, CCDC9, CCDC97, CCL25, CCNA2, CCNF, CCNT2, CCPG1, CCSAP, CCT6A, CCT8, CD109, CD151, CD300A, CD9, CDC25A, CDC25C, CDC42, CDC50A, CDCA3, CDCA5, CDIPT,
CDK1, CDK10, CDK16, CDK5RAP1, CDKL3, CDKL5, CDO1, CDR2, CDYL2, CEBPG, CELF1, CELF5, CEMIP2, CENPA, CENPK, CENPP, CENPS, CENPU, CENPW, CEP192, CEP57, CEP72, CEPT1, CERK, CERT1,
CETN1, CETN3, CFAP263, CFAP43, CFAP58, CFAP91, CFDP1, CGRRF1, CHAC1, CHCHD6, CHD1, CHD1L, CHD9, CHFR, CHID1, CHPF, CHRNA7, CHST12, CIAO3, CIMAP1D, CIRSR, CIZ1, CKAP2L, CLCN3, CLDN1,
CLDN11, CLDN25, CLGN, CLIC5, CLK1, CLK4, CLPB, CLTA, CLU, CLYBL, CMTM5, CMTR1, CNBD2, CNBP, CNIH1, CNOT10, CNOT2, CNOT4, CNOT8, CNPY3, CNST, COA3, COG2, COG6, COIL,
COL27A1, COL6A2, COMMD2, COMMD3, COMMD8, COMT, COPB2, COPS3, COPS8, COPS9, COPZ1, COQ5, COQ8A, COX15, COX20, COX6B2, CPSF1, CPSF6, CPSF7, CRBN, CREB3L2, CREBL2, CRLS1, CRMP1, CRTC2,
CRY1, CRY2, CRYZ, CS, CSE1L, CSF3R, CSGALNACT2, CSNK2A2, CSNK2B, CSTF2T, CSTF3, CTNNB1, CTSA, CUL5, CUTC, CWC27, CYB561D1, DAAM2, DAB1, DACT2, DALRD3, DAPK1, DAPK2, DAPK3, DCAF12,
DCAF7, DCBLD2, DCP1B, DCP2, DCUN1D5, DDOST, DDX1, DDX10, DDX17, DDX18, DDX20, DDX28, DDX39A, DDX46, DDX47, DDX51, DDX52, DEF8, DENND10, DENND1A, DENND6B, DERL2, DET1, DEXI, DGCR2,
DGCR6, DGKE, DGUOK, DHFR, DHRS4, DHX33, DHX35, DHX37, DHX40, DHX8, DIP2B, DLD, DLG3, DNA2, DNAAF4, DNAAF5, DNAJB12, DNAJC11, DNAJC3, DNAJC9, DNM1, DOK6, DOP1A, DPF3, DPH7,
DPP8, DRAM2, DRC2, DRG2, DSCR8, DSTYK, DTD1, DUS2, DUS3L, DUSP14, DUSP28, DXO, DYNC1LI2, DYNLL1, DYNLRB1, DYRK1B, DZIP3, ECD, ECI1, ECT2L, EDAR, EEF1B2, EEF1G, EEF2, EEIG1,
EEIG2, EFHD2, EGR2, EHBP1L1, EHD1, EHD2, EHD4, EID2, EID2B, EIF2AK2, EIF2B3, EIF2S2, EIF3E, EIF3G, EIF4E2, EIF4G3, EIF4H, ELAVL1, ELAVL4, ELMO2, ELOVL5, EMC7, EMC9, EML6, ENC1,
ENDOV, ENPP4, ENTPD6, ENTPD7, EP400, EPCAM, EPHA1, EPM2AIP1, EPN1, EPN2, EPS8, ERCC4, ERCC6L, ERFE, ERI1, ERLIN2, ERMP1, ERO1B, ERP44, ESCO1, ESS2, ESYT2, ETFA, ETV5, EXOC8,
EXOG, EXOSC1, EXOSC5, EXOSC6, EXOSC8, EXT2, EXTL3, FADS1, FAF2, FAIM, FAM117B, FAM133B, FAM171A1, FAM171A2, FAM174A, FAM178B, FAM199X, FAM227A, FAM229A, FAM53A, FAM78A, FANCA, FANCM, FAS, FASTKD2,
FASTKD3, FASTKD4, FBXL12, FBXL6, FBXL9P, FBXO10, FBXO25, FBXO34, FBXO42, FBXO47, FBXO6, FBXO7, FBXW2, FCHSD2, FDXACB1, FEZ2, FFAR4, FGD6, FGGY, FHIP2A, FIGNL1, FILIP1, FIP1L1, FIS1, FITM2,
FKBP15, FKBP2, FKBP3, FMNL3, FNDC3A, FOCAD, FOSL1, FOXD2, FOXO1, FRA10AC1, FRG1, FRS3, FUCA1, FXR2, FYTTD1, FZD4, GAA, GADD45A, GALNT1, GANAB, GART, GATAD1, GATB, GATD1, GBA2,
GDPGP1, GEN1, GFM1, GFPT2, GFUS, GGA3, GGCT, GGNBP1, GHDC, GHITM, GLB1L, GLB1L2, GLDN, GLIPR2, GLOD4, GMCL1, GMNN, GMPPA, GNA14, GNB1L, GNPTG, GORASP1, GORASP2, GOSR1, GOT2,
GPANK1, GPATCH2L, GPC2, GPHN, GPR108, GPR132, GPRC5B, GPSM2, GPT2, GRHPR, GRIA1, GRK2, GRK4, GRK5, GSK3B, GSPT1, GSS, GSTM1, GSTO2, GTF2A1L, GTF2H2, GTPBP8, GTSF1, GYS1, GZMB,
H2AZ2, HARS1, HARS2, HAUS2, HAUS3, HAUS8, HBS1L, HCAR1, HCN1, HCN3, HDAC11, HDAC2, HDAC3, HDAC5, HDDC3, HDGF, HEATR1, HEBP2, HELLS, HERC2, HEY2, HGSNAT, HILPDA, HIPK2, HLTF,
HM13, HMGCLL1, HNRNPA0, HOMER3, HOOK2, HOXA5, HPS1, HS1BP3, HSD3B7, HSDL2, HSF1, HSP90B1, HTR7, HYAL2, HYKK, IBA57, IER5, IFFO1, IFIT2, IFNLR1, IFT46, IGSF11, IGSF9, IGSF9B, IL10RB,
IL17RD, IL6ST, IMMT, ING5, INIP, INKA1, INO80B, INPP4A, INPP5E, INPP5K, INTS1, INTS10, INTS14, IPO9, IQCB1, IQCE, IQCK, IQGAP3, IQUB, IRAK1, IRAK2, IRF4, ISLR2, ITGA4, ITGA8,
ITGA9, IWS1, JMJD4, JUN, KANSL1, KANSL1L, KAT2B, KATNA1, KATNAL1, KATNB1, KATNBL1, KBTBD7, KCNIP2, KCNJ11, KCNJ2, KCNK13, KCTD18, KCTD6, KDELR1, KDM1A, KDM3B, KDSR, KGD4, KIF15, KIF18A,
KIF23, KIF5B, KIFAP3, KLC2, KLHDC3, KLHDC4, KLHL11, KLHL12, KLHL27, KLHL29, KLHL31, KPNA3, KRT26, KRTCAP2, L3HYPDH, LACC1, LAPTM4B, LAYN, LBH, LDB3, LDLRAP1, LETM1, LGALS9, LGI4, LGMN,
LGR4, LHFPL7, LIAS, LIMS1, LITAF, LLPH, LMAN1, LMAN2L, LMBRD1, LMBRD2, LMNB2, LNX2, LPAR1, LRIF1, LRRC1, LRRC28, LRRC36, LRRC57, LRRC59, LRRC7, LRRC9, LRRK1, LRWD1, LSM11, LSM4,
LSM6, LSM7, LTA, LTA4H, LTO1, LURAP1, LXN, LY75, LYAR, LYPLA2, LYRM7, LYRM9, LYSMD2, LYSMD3, LZIC, LZTFL1, LZTR1, MAB21L3, MAD2L1, MAFG, MAFK, MAGEB3, MAGEL2, MAMDC2, MAML1,
MAN2A2, MAN2B2, MAP3K2, MAP3K3, MAP3K4, MAP4K5, MAP6, MAP7, MAPK14, MAPK1IP1L, MAPT, MARCHF5, MARCHF8, MARS1, MARVELD3, MAST1, MATN1, MAVS, MBD2, MC1R, MC3R, MCAT, MCCC1, MCFD2, MCIDAS,
MCM4, MCRS1, MDC1, MDM2, MDM4, MEA1, MEAF6, MED1, MED18, MED21, MED4, MELTF, MEN1, MEPCE, MESD, METTL18, METTL5, MFF, MFHAS1, MGAT1, MGAT2, MGAT5B, MIB1, MIB2, MICOS10,
MICU1, MIEN1, MIGA1, MINDY2, MIPEP, MIPOL1, MIR145, MIR152, MIR17, MIR210, MIR219A1, MIR375, MIR718, MIRLET7I, MITF, MKS1, MLH3, MLLT3, MLXIP, MMD, MOB3B, MON2, MPC2, MPHOSPH10, MPHOSPH6,
MPND, MPV17L2, MPZL1, MRAP, MRE11, MRM3, MRPL12, MRPL23, MRPL32, MRPL35, MRPL38, MRPL39, MRPL48, MRPL50, MRPL55, MRPS16, MRPS18B, MRPS2, MRPS26, MRPS33, MRPS9, MSH6, MSMO1, MTBP, MTERF3,
MTF2, MTFR1L, MTFR2, MTMR12, MTMR6, MTO1, MTPN, MTRR, MTTP, MTUS1, MTUS2, MYADM, MYBL2, MYC, MYCBP, MYCBP2, MYCBPAP, MYH11, MYL9, MYO1H, MYO5A, MYO9B, MYRF, N4BP2, NAA20,
NAA38, NAB2, NABP1, NAE1, NAF1, NANS, NAP1L1, NARS2, NAXE, NBEAL1, NBN, NCBP1, NCDN, NCKAP1, NCKIPSD, NDN, NDRG3, NDUFA1, NDUFA12, NDUFAB1, NDUFAF4, NDUFB10, NDUFB7, NDUFC1, NDUFS1,
NDUFS2, NDUFS6, NDUFV2, NECAP1, NECAP2, NEK7, NEK9, NELFCD, NEMP2, NFE2L1, NFX1, NGEF, NHLRC1, NHLRC3, NID2, NIFK, NIPSNAP2, NKD2, NLE1, NLK, NME1, NME2, NMNAT2, NMNAT3, NOB1,
NOC3L, NOC4L, NOL11, NOL7, NOL9, NOMO1, NOP10, NOP56, NPC2, NPM1, NR2C1, NRBP1, NRDE2, NRF1, NRIP3, NT5C3A, NTHL1, NTN4, NUB1, NUBP2, NUBPL, NUDCD3, NUDT12, NUDT17, NUFIP2,
NUMB, NUP107, NUP210L, NUP42, NUP58, NUP98, NUS1, NXNL2, NXPH3, OAZ2, OCRL, OGDHL, OLFML2A, OSBP, OSGIN1, OTOS, OTUB1, OTUD3, OTUD6B, OXR1, P3H2, P4HA1, PABPC1, PAF1, PAFAH1B1,
PAIP1, PAIP2, PAIP2B, PAK1, PAK1IP1, PALM, PALS1, PANK2, PANK3, PARD3, PARG, PARN, PARP11, PARP6, PCBP3, PCCB, PCDHGB6, PCDHGC3, PCED1A, PCGF3, PCNT, PCP4, PCSK7, PCYOX1L, PDCD10,
PDCD7, PDGFD, PDGFRL, PDHX, PDIA3, PDK3, PDLIM5, PDP1, PDP2, PDRG1, PDS5B, PDZD8, PDZD9, PECR, PELO, PER3, PET100, PEX12, PEX13, PFKP, PFN3, PGAM5, PGAP1, PGBD1, PGGHG,
PHACTR4, PHC2, PHOSPHO2, PIAS1, PIAS3, PIAS4, PICALM, PIGB, PIGL, PIGN, PIGO, PIH1D1, PIK3C2A, PIK3C2B, PIK3R2, PIK3R3, PIK3R4, PINK1, PIP5K1A, PISD, PITRM1, PKP4, PLA2G6, PLCD4, PLD2,
PLEK2, PLEKHA1, PLEKHB2, PLPP5, PLXNB2, PMPCA, PMPCB, PNISR, PNKD, PNPLA8, POC5, POFUT4, POGK, POLB, POLD3, POLG2, POLK, POLM, POLN, POLR1F, POLR1HASP, POLR2C, POLR2D, POLR2J, POLR3A,
POLR3E, POLR3GL, POMP, PON3, POU5F2, PPA2, PPAN, PPARA, PPCS, PPFIA1, PPIA, PPIB, PPIF, PPL, PPM1F, PPM1H, PPME1, PPP1R11, PPP1R13B, PPP2CB, PPP2R1A, PPP2R2A, PPP2R5E, PPP4R3B, PPP6R1,
PPTC7, PPWD1, PRDM4, PRDX5, PRELID3B, PRG2, PRIM2, PRKAG1, PRKRA, PRMT3, PRMT7, PROM2, PROSER1, PRPF18, PRPF3, PRPF40A, PRPF8, PRPH2, PRRC1, PRSS41, PRSS48, PRSS50, PRSS57, PRXL2C, PSAP,
PSEN2, PSMA2, PSMD13, PSMD6, PSMD7, PSMD8, PSMF1, PSMG1, PSMG3, PSTK, PSTPIP1, PTDSS2, PTGES3, PTGES3L, PTHLH, PTK2, PTPN20, PTPN7, PTPRE, PTPRU, PTPRVP, PTTG1IP, PUF60, PURG, PXN,
PXYLP1, PYGB, QSOX2, R3HCC1, R3HCC1L, RAB18, RAB1A, RAB29, RAB2B, RAB31, RAB32, RAB3A, RAB4B, RAB8A, RABGGTA, RABIF, RABL6, RAC1, RAD1, RAD21, RAD51D, RAD54B, RAD9B, RADIL, RAF1,
RAI1, RAI14, RANBP3, RAPGEF1, RARS1, RASA2, RASAL2, RASGEF1C, RBCK1, RBL1, RBM18, RBM24, RBM42, RBM45, RBM46, RBM48, RBM6, RBPJL, RBSN, RCC1, RDH14, REC8, RECK, REXO2, RFC2,
RFC3, RFC4, RFESD, RGCC, RGS9, RHBDD2, RHOT1, RHOU, RHOV, RIC3, RINT1, RIOK1, RIPK4, RMRP, RNASEL, RNF123, RNF13, RNF14, RNF144A, RNF169, RNF215, RNF216, RNF41, RNF44, RNF7,
RO60, ROGDI, RPA2, RPAP1, RPE, RPGR, RPL10A, RPL11, RPL12, RPL22, RPL26, RPL27A, RPL35A, RPL36, RPL36A, RPL36AL, RPL38, RPL5, RPL9, RPP14, RPRM, RPS15, RPS15A, RPS17, RPS18,
RPS21, RPS23, RPS27L, RPS3A, RPS4Y2, RPSA, RPUSD1, RRBP1, RRP1, RRP36, RRS1, RSAD1, RSF1, RTBDN, RTCA, RTN2, RUFY2, RUNDC3A, RWDD2B, RWDD3, RWDD4, RYR2, SAAL1, SAFB, SAP25,
SAPCD2, SAR1A, SASS6, SAXO1, SBF1, SCAF8, SCAP, SCARA5, SCARB2, SCLT1, SCRN2, SCRN3, SDAD1, SDHAF2, SDHB, SEC13, SEC23B, SEC24B, SEC31A, SEC31B, SEC61A2, SEC62, SELENOM, SEMA6A, SEMA6D,
SERINC3, SESN1, SETDB2, SF3A1, SF3B3, SFMBT1, SFRP2, SFT2D2, SFXN2, SFXN3, SGCE, SGIP1, SH3GL1, SH3RF3, SHLD2, SIDT2, SIKE1, SIPA1, SIPA1L2, SIRT2, SKAP2, SKP1, SKP2, SLBP, SLC12A4,
SLC13A5, SLC16A1, SLC19A2, SLC1A4, SLC22A5, SLC25A13, SLC25A17, SLC25A19, SLC25A2, SLC25A20, SLC25A26, SLC25A38, SLC25A39, SLC25A40, SLC29A3, SLC30A6, SLC30A9, SLC31A1, SLC31A2, SLC35A5, SLC35E1, SLC35E3, SLC35E4, SLC35F1, SLC35F5,
SLC36A1, SLC38A6, SLC41A3, SLC46A3, SLC47A2, SLC48A1, SLC4A8, SLC52A3, SLC6A17, SLC7A6OS, SLC7A7, SLC9A1, SLIRP, SLX1B, SLX4IP, SMAP2, SMARCC1, SMC2, SMC6, SMCHD1, SMIM12, SMIM8, SMOX, SMYD3, SNAP23,
SNAPC5, SNAPIN, SNHG12, SNHG3, SNHG7, SNHG9, SNORA78, SNORD104, SNRPB2, SNRPD1, SNX16, SNX18, SNX32, SNX33, SNX7, SOCS2, SOCS4, SOCS6, SOD1, SOHLH2, SORBS1, SORCS2, SPAG1, SPAG5, SPART,
SPATA24, SPC25, SPCS2, SPESP1, SPIN1, SPO11, SPOCK1, SPPL2B, SPRY4, SPRYD3, SPRYD7, SPSB4, SQLE, SREBF1, SRP9, SRR, SRRM1, SRRM2, SRSF4, SRSF5, SSR1, STAG1, STARD7, STAT1, STEAP1,
STIP1, STK16, STK32B, STMN1, STOML1, STRADB, STRN, STT3A, STX12, STX18, STX2, STX5, STXBP5L, SWAP70, SWI5, SYCP1, SYCP2, SYDE2, SYMPK, SYNGR1, SYNM, SYNRG, SYS1, SYT12, TAAR9,
TAB1, TACC3, TADA2B, TAF13, TAF1C, TAF1D, TAFA2, TAMM41, TAP2, TARDBP, TBATA, TBC1D13, TBC1D2, TBC1D9B, TBCB, TBCCD1, TBL3, TBX3, TCEANC, TCF19, TCHP, TCIRG1, TDRD1, TDRD12, TEC,
TECPR1, TECR, TESK1, TEX30, TFDP2, TFEB, TFG, TGDS, TGFA, TGM2, THBS2, THNSL1, THOC1, THSD7A, THUMPD2, TIGD2, TIMM23, TIMM50, TLE1, TLE2, TM9SF1, TMC7, TMEM106C, TMEM120B, TMEM123,
TMEM127, TMEM134, TMEM138, TMEM169, TMEM178A, TMEM179, TMEM179B, TMEM184B, TMEM191C, TMEM192, TMEM198, TMEM200A, TMEM208, TMEM214, TMEM231, TMEM242, TMEM33, TMEM44, TMEM50A, TMEM60, TMEM64, TMEM80, TMEM82, TMEM86A, TMOD4,
TMTC3, TMX4, TNFAIP3, TNFAIP8, TNFRSF11A, TNFSF13B, TNKS, TNRC6B, TOE1, TOGARAM1, TOMM22, TOMM34, TOP2B, TOP3B, TOPAZ1, TOR2A, TPCN1, TPD52L1, TPK1, TPP2, TPPP3, TPRA1, TPRKB, TPRN, TPX2,
TRA2A, TRAK2, TRAPPC11, TRAPPC12, TRAPPC5, TREX1, TRIP11, TRMT10C, TRMT112, TRMT5, TRMT6, TRMT61A, TRNAU1AP, TROAP, TRPC4AP, TRPM1, TRRAP, TRUB1, TSC2, TSFM, TSG101, TSLIG3B, TSR3, TSTD2, TSTD3P,
TTC12, TTC19, TTC21A, TTC3, TTC5, TTLL6, TTPAL, TTYH1, TUBG1, TUBGCP4, TVP23B, TWSG1, TXNDC16, U2SURP, UAP1L1, UBA52, UBALD1, UBASH3B, UBE2C, UBE2F, UBE2G1, UBE2G2, UBE2I, UBE2QL1, UBE2R2,
UBE2T, UBE3C, UBE3D, UBL3, UBN1, UBQLN4, UBR4, UBXN8, UCHL5, UFSP2, UNC119B, UNC50, UNC5D, UNC79, UNK, UPF3A, UPK1B, UQCRC1, USP12, USP19, USP2, USP21, USP33, USP5, USP53,
UTP14A, UTP15, UTP18, UTP25, UTP6, UVRAG, UVSSA, VAPA, VAT1, VAV2, VCP, VCPIP1, VGF, VMA12, VPS36, VPS37A, VPS37D, VPS4A, VPS8, VRK3, VTI1B, VWA8, WAPL, WASF1, WASL,
WDR18, WDR27, WDR41, WDR46, WDR47, WDR54, WDR55, WDR6, WDR70, WDR73, WDR82, WDSUB1, WEE1, WFDC2, WHR1, WIF1, WSB1, WWTR1, XPO7, XPR1, XRCC1, XRN1, XTBD1, XYLB, YAE1,
YES1, YJU2, YLPM1, YPEL3, YRDC, YTHDC2, YTHDF2, YWHAE, ZBTB3, ZBTB33, ZBTB45, ZBTB49, ZBTB6, ZBTB9, ZC3H13, ZC3H14, ZC3H18, ZC3H7A, ZCCHC4, ZDHHC16, ZFAND5, ZFC3H1, ZFP2, ZFP41, ZFP62,
ZFP90, ZFR, ZHX1, ZKSCAN2, ZKSCAN3, ZMAT2, ZMIZ2, ZMYM4, ZMYND11, ZNF18, ZNF638, ZRANB2, ZSWIM7, ZSWIM8, ZWINT, ZZZ3
